negative regulation of vasculogenesis
Danio rerio, Gene Ontology annotations

Any process that stops, prevents or reduces the frequency, rate or extent of vasculogenesis.

Identifier: GO:2001213
Synonyms: negative regulation of vascular morphogenesis
Parent terms: is a negative regulation of cell differentiation; is a regulation of vasculogenesis
Regulates: negatively regulates vasculogenesis
Aspect: biological process
Evidence codes: IGI genetic interaction

Genes annotated directly (1):
- hoxc9a (homeobox C9a): acts upstream of or within, IGI with cxcl8a PMID:21493894
